Organism: Caenorhabditis elegans
Source: WormEnrichr library GO Cellular Component GeneRIF
Set type: genes linked to the term through PubMed papers that mention both

Genes (22):
- cep-1 (Transcription factor cep-1)
- cmk-1 (Calcium/calmodulin-dependent protein kinase type 1)
- dao-5 (Nucleolar protein dao-5)
- fib-1 (rRNA 2'-O-methyltransferase fibrillarin)
- let-7 (ncRNA)
- let-756 (Protein let-756)
- lin-35 (Retinoblastoma-like protein homolog lin-35)
- mtcu-1 (TrmE-type G domain-containing protein)
- mtcu-2 (Protein MTO1 homolog, mitochondrial)
- mttu-1 (putative mitochondrial tRNA-specific 2-thiouridylase 1)
- ncl-1 (B box-type domain-containing protein;B-box type zinc finger protein ncl-1;RING-type E3 ubiquitin transferase)
- nog-1 (Nucleolar GTP-binding protein 1)
- nst-1 (Guanine nucleotide-binding protein-like 3 homolog)
- plk-1 (Serine/threonine-protein kinase plk-1)
- pro-1 (Pre-rRNA-processing protein pro-1)
- pro-2 (Nucleolar complex protein 2 homolog)
- pro-3 (Protein SDA1 homolog)
- rbd-1 (RRM domain-containing protein)
- rsd-2 (AF-9 ANC1 homology domain-containing protein;RSD-2 domain-containing protein)
- rsd-6 (Tudor domain-containing protein)
- skn-1 (BZIP domain-containing protein;Protein skinhead-1)
- wdr-46 (WD repeat-containing protein 46)

Set: nucleolus (GO:0005730)
